Emydoidea blandingii: curated Gene Ontology annotations
Source: UniProt-GOA
Evidence codes: ISS sequence or structural similarity

mitochondrial inner membrane (cellular component, GO:0005743)
- MT-CYB (Cytochrome b): located in, ISS
